Organism: Homo sapiens
Source: Enrichr library ARCHS4 TFs Coexp
Set type: genes whose expression correlates most with the named gene across public RNA-seq samples
Resource: http://amp.pharm.mssm.edu/archs4

Genes (299):
SPATA4 LINC02210 NUGGC ARL17B FAM241A NUBPL SUZ12P1 AC110926.4 CA5A SMAD2 MOGAT3 PCNX2 CEACAM22P NKAP ZNF665 ZNF774 TOGARAM2 LYPD5 GPR137C IGHVII-30-43 ZNF333 ZNF578 IZUMO2 TSLIG3C PPP5D1P
MYO3B TMEM266 ZNF431 PCDHGA6 MTO1 TMEM68 ASB3 TMEM192 RP11-153M7.3 XKR9 RP11-111M22.2 SAG CTD-2521M24.4 SLC9A4 F2RL3 SPRYD4 CCDC122 MIPOL1 KB-1980E6.2 MTHFD2P1 SPATA6L CYSLTR1 RSRC1 AC156455.2 ZNF969P
OR7D2 CRPPA FAM124A HERC2P8 GEMIN6 GNRHR2 FOXL2NB NOPCHAP1 USHBP1 LRRC57 LRRC37A RP11-93O17.2 ZBTB20 SCLY HCAR1 RP11-270M14.1 ZNF674 ZNF320 FAM153CP POU2F3 INTU PPARA ZNF37BP NEK5 ZNF70
CHST5 RP11-15G8.1 AFMID PDE11A FUT2 YIPF4 LPIN3 ZNF347 KIF6 GALR1 ZC3H8 NOCT KPNA5 FTO C4orf36 RBM22P2 SPATA17 CATSPERG MORN3 ZNF788P ZNF583 GPLD1 KAT7 MARVELD2 TRIM73
C5AR2 AP4S1 RP11-473P24.2 PLCE1 TRIM72 HELB ADAMTS4 ZNF616 GSTO2 USP8 KIR3DX1 ADAM29 ZBTB8B NDUFV3 RILPL1 RP11-153I24.5 ACOT11 RP11-154D6.2 ZNF793 CMB9-22P13.1 ZBTB25 LHFPL5 CNR2 CFAP69 ARHGEF26
CHST12 RP5-1000K24.2 EFCAB12 MIX23 TMEM212 APOOL ZNF283 DCUN1D3 ZDHHC15 PDZD7 CNKSR3 ZNF445 ATP1A4 PKD1L2 TMEM116 RP11-307A17.2 OAZ3 ZNF506 GTF2IRD2 ZNF554 ZNF726 ZNF264 ZNF716 DMAC2L SPACA6
C2CD3 TTC7B ME2 KIAA1328 DRAXIN FAAP24 PGBD4 SLC14A2 CACNA1A PEX26 PDE4C SLC60A2P1 ZNF844 MPV17L PCDHA4 SLC27A5 YWHAQP5 TMPRSS11BNL PAAF1 WDPCP PCDHB1 RP1-34L19.1 SHISA9 FBXL20 FBXL18
RPP14 CYB5R5 NPFFR1 ZNF8 KCTD19 RP11-286N22.8 ALG14 CDKL1 IBA57 EFCAB11 SLC25A48 FBXO48 RP11-113I24.1 NOG TMEM213 SSTR2 GCM1 HYKK TSPAN10 XPNPEP3 ZNF100 OPA3 NEK8 ZNF713 FAM228B
NSRP1 ZNF814 SCRG1 ASTN2 CRYBB2P1 DISP2 CLN5 METTL2B C2orf92 ZNF397 RP11-566K19.12 ZNF426 MPLKIP SCAND2P HMGB1P39 SLC28A2 P2RX5-TAX1BP3 ZNF562 RP11-484L7.1 TFAP4 AC006509.7 KCNG4 WTIP C15orf40 ZSWIM1
CHST6 CTC-281F24.3 AC008686.1 SPINK9 ZNF66 SBF2 AC073065.3 ZNF493 NAALADL2 HERC2P5 MYLK3 SLC35E3 HNRNPA1P54 OPHN1 METTL21A MCF2L2 TCEANC2 FRK MGAT4C SLC36A2 C1orf167 LIPH RP11-586D19.1 DPP6 ORC6
ZNF527 HMGN1P14 BTBD7P1 SENP7 TRIM41 PCBD2 ZNF99 RNFT2 ERCC4 NMNAT1 SPC25 ZNF850 CCDC30 ZNF791 ZNF556 SLC25A16 TLCD2 C2orf81 ZBTB8A RSKR CCNB3P1 SRGAP1 MARVELD3 GBP1P1 ZKSCAN3
CDKL5 RP11-570L14.1 ADAMTSL3 SLITRK5 FAM221A RPAP2 PCDHGA8 SHOX RPS6KA5 HYPK RP11-354K4.1 ZNF688 METTL2A MTRFR SPIRE2 ZNF891 ORC4 TBC1D8B RP11-484L7.2 OLA1P3 CEP43 ZNF383 BCDIN3D RHD

Gene set: ZNF268 human tf ARCHS4 coexpression
